# PROTEIN FOLDING AND COMPLEX ASSEMBLY REGULATION

Organism: Homo sapiens
Source: Enrichr library CM4AI U2OS Protein Localization Assemblies
Set type: subunits of a protein complex or assembly
Resource: https://cm4ai.org/

Genes (39):
MOV10 CCT2 AFG2A MIOS QTRT2 CCT8 ARHGEF10L MLLT10 NAA30 UNC45B PDCD5 CHORDC1 PDCL3 DIAPH1 CFAP141 TRPC4AP WDR83 TXNDC9 PFDN1 VBP1 SOWAHC SHB NUDC PFDN5 NLRP2
TUBG2 PDCL CCT6B RC3H2 WDTC1 CCT4 GNA12 MFAP4 CCT3 PPP1R13L KLHDC8B COL8A1 FBXW9 CCT7
